PENTAERYTHRITOL TETRANITRATE
Homo sapiens, DSigDB

Evidence: ChEMBL activity

Targets (1):
- ALDH1A1 (aldehyde dehydrogenase 1 family member A1): Potency 1584.9 nM
